# multicellular organism growth

Organism: Sus scrofa
Source: Gene Ontology annotations
Aspect: biological process
Evidence codes: IEA electronic annotation

The increase in size or mass of an entire multicellular organism, as opposed to cell growth.

Genes annotated directly: involved in, IEA (4):
EP300, GUCA2B, NPR2, PRICKLE1

Identifier: GO:0035264
Parent terms: is a multicellular organismal process; is a developmental growth
